# potassium ion homeostasis

Organism: Canis lupus familiaris
Source: Gene Ontology annotations
Aspect: biological process
Evidence codes: IEA electronic annotation

Any process involved in the maintenance of an internal steady state of potassium ions within an organism or cell.

Genes annotated directly: involved in, IEA (12):
KCNH2 KCNQ1 SLC12A1 SLC12A2 SLC12A3 SLC12A4 SLC12A5 SLC12A6 SLC12A7 SLC12A8 SLC12A9 WNK1

Further genes annotated to more specific terms (12):
ATP12A, ATP1B2, ATP4A, ATP1A2, ATP1A1, ATP4B, ATP1B1, KCNJ13, KCNMA1, PRKACA, ATP1A3, ATP1B3

Identifier: GO:0055075
Parent terms: is a monoatomic cation homeostasis; is a inorganic ion homeostasis
Child terms with annotated genes: intracellular potassium ion homeostasis (12)
